SNU-1066
Homo sapiens, Enrichr library DepMap CRISPR GeneDependency CellLines 2023

Set type: genes whose CRISPR knockout reduces the fitness of a cancer cell line
Resource: https://depmap.org/

Genes (514):
KRTAP5-1 UQCRQ TECR C1QBP KRABD5 ANKRD52 KLF5 IBA57 CCDC88B FAM171A2 EIF4H RAB7A LAMTOR4 KIF15 ERBB3 RAB35 SLC2A1 MTIF2 TEAD3 PDZK1 NCOA5 HSD17B12 HSF1 CEP55 PNISR
WDR4 NDUFS2 MPHOSPH8 SPINT1 MAPRE1 METTL15 PRCC OR1E2 HAPSTR1 MBTPS2 KNTC1 MRPL3 KMT2D ANAPC13 USP32 NISCH TAF1D TCERG1 IST1 RPUSD4 MRPL23 CIT GLI1 MRPS6 ISCA1
RASGRP2 CPAMD8 UBB TMX2 KIF22 PRKRIP1 YTHDF2 VPS16 KRTAP10-9 ZNF273 VPS29 CSDE1 CCDC93 DPH2 OST4 PFDN4 ATXN10 USE1 PRPF39 REV3L COXFA4 NPB DNAJB6 INPP5K CHMP1B
HNRNPR TRIM46 BRI3 GAL3ST4 RMND1 NASP RTRAF RALGAPA1 TENT4B GJC3 FASTKD5 RAB6A GTF3C6 CA5A RAB10 PSME3 CHD8 GLI4 PIGH RBM10 DPY30 KRTCAP2 TOR2A PRORP POT1
MRPL9 CRYGD CCDC51 NDUFV1 PDCD5 ZNF696 ZFP41 EIF3L CNOT9 AURKAIP1 HIGD2A NDUFB11 POGLUT1 FIS1 TSEN34 TRMT10C ATP23 TDG FAF2 BRAP MRPL50 RANBP1 VPS4A RCC1L TMEM165
MRPS7 POM121 ZFAND5 ZNRD2 SNX15 ZFC3H1 NSMCE4A CCDC144A PGLS GATAD2A ABHD17A SCNM1 ALG8 HNRNPA1 MDH2 LARS2 NXT1 TACC3 ZFP36L1 JMJD6 PTAR1 EXTL3 SOCS5 SAP130 GPI
MRPL46 METTL17 MTHFD1 TFAP4 MIOS POLR1G MED24 NDUFS1 KLF7 LDLR TEN1 OLFML3 COX6B1 GPATCH1 PC AGO2 METTL23 DICER1 RNF168 WFIKKN2 STAMBP LST1 MBLAC1 PYURF CEPT1
ARF6 MPRIP TEAD4 MRPL47 NSMCE1 PTBP1 UBE2S PYM1 ENO1 MEX3A RPRD1B NDUFAF7 LYSMD1 DOLPP1 LENG1 JUNB CIBAR2 ZNF658 IKBKG LGALS9 SLC30A9 SLC25A5 CYB5B MRPL12 RELA
SPACDR STX4 ZNF593 UBA5 ORC3 RNF31 ZBTB2 MON2 LIN54 AASDHPPT SCYL1 FLCN ASH2L COPS7A ZNF468 DPH1 BCS1L EIF4E2 PRDX2 GOLGA8N CNOT11 MTFMT RTTN PAN2 COG2
CD2BP2 SPNS1 TIMM17A DDA1 MOG LENG8 CXXC1 GCSH AQP7 IGLON5 GPIHBP1 AK1 VPS36 TMSB10 MRPL48 DCTN1 TRAPPC14 SLC7A1 PMM2 CDIN1 GLMN ZNF638 CEP43 EAF1 TUBE1
PTCD1 SLC33A1 ATP5PO SMARCA4 SRSF9 MTRF1L PDK2 NDUFA2 NRDC ATP6V0E1 MCMBP COX11 TUBA1A DROSHA MRPS27 RRAGA CYC1 WARS2 CIRSR RGP1 VPS4B ASS1 DDX19A VOPP1 SMS
STXBP3 COA6 TRNAU1AP NFATC2IP RND1 ALDOC C18ORF21 H2AC7 CENPP HSBP1 CUL2 MBTD1 NSUN4 GCN1 ZNF322 FKBP1A MRPL16 ENPP7 CCDC137 FBLIM1 NDUFB4 GFM1 UBR5 QRSL1 KMT5B
CDCP2 DPM1 RABL2A RNF41 MED7 TMEM270 FAAP100 ST3GAL1 ZCCHC7 MYBL2 CTDNEP1 VCPIP1 PDCD6 MRPS28 COA7 LARP4 FOXO3 MRPL28 ARL10 VTI1B MARK2 TBL2 RHBDF1 CKS2 MRPS25
OTUD5 NUTM2A CTNNA1 TRUB2 ADAT3 RHPN1 TXNDC9 NDUFA6 LMBR1L KCNIP3 CIMIP2A CASTOR2 CEND1 MAD1L1 NDUFA13 PBX2 PTPN20 CWC25 MRPS26 CS DDN DNAAF5 RNF123 MRPL24 CD151
CNOT7 NDUFA10 LSM12 HNRNPA1L2 BLTP2 VPS54 EMC1 STRIP1 BOLA3 GJA3 SHC1 MAF1 HSPA14 RARS2 SLC4A5 BAP1 C19orf25 NAF1 C1D TEDC2 EGLN2 CIAO2A DPM2 TNFSF10 AP3S1
EIF5AL1 TWF1 SNRNP48 POLG2 G6PD KRTAP5-3 C1QTNF9B TWNK TOX4 RSRC2 PITRM1 METTL1 PEF1 CDK6 MRPL17 ZRANB2 NUP35 COX6C TPRKB KDM8 PPIH PPARGC1B MRPS35 MRPS18B MRPS18C
OLA1 VTA1 TXNRD1 IMMT FAM222B C8orf33 IMPDH2 GLRX5 COQ5 RIF1 YWHAG NTAN1 TUBB4B COASY MXRA7 DPH6 PEX11B TBC1D28 CEP131 MYO18A EIF3K FAM185A BBLN AARS2 FARS2
EPOP MAP1LC3B KIF14 KIFBP USP18 AVPR1A BMF NDUFB6 UBA6 NDUFA8 SSBP1 RCOR2 MRPL11 NCOA4 SLC29A2 FASN CARM1 ANKRD49 TRAF2 ARF1 EXTL2 PTDSS1 BIRC2 NDUFAF3 SPAG5
DNLZ NDUFAF4 KIF18B LIN9 HJV BRAT1 DNAJA1 RRAGC AMBRA1 NDUFB8 ARMC6 AVP INS ZNHIT1 NME2 WDR73 TRIM28 KIAA1143 AIFM1 ABRAXAS1 ILK PDCL3 ATP5MC1 MYL6 SLC25A26
EARS2 BIRC6 ICE2 UNC45A ZNF236 MRE11 COA5 PHF12 XRCC2 SREK1 YIPF3 HAPLN2 UAP1 DRAP1 ACACA MRPL14 PCIF1 RNH1 PRKAG1 CAND1 HSD17B10 CACNB3 DNAH5 NSMCE2 WDR26
PRUNE1 EGFR NUP58 ERBB2 PARS2 CSH2 BRD7 C9orf78 PARL TRIM61 SETDB1 CNN2 FOSL1 UFC1
